# PLASMA CELL GT B CELL

Organism: Homo sapiens
Source: SignatureDB (Staudt laboratory)

Genes (355):
- AACS
- ABCB9
- ABHD14A
- ABHD2
- ACOT7
- ADA
- ADARB1
- ADM
- ADRA2C
- AGRN
- AGXT
- AMPD1
- APC2
- APOE
- ARHGEF16
- ARID1A
- ARSA
- ARSD
- ASS1
- ATF3
- ATOX1
- ATP6V0C
- ATP8B2
- AZGP1
- B3GNT1
- BID
- BMP1
- BRF1
- BTG2
- DEPP1
- TMEM258
- MAPKAPK5-AS1
- RGCC
- MIR22HG
- LDLRAD4
- MYDGF
- C4A
- CACNA1A
- CADM1
- CALR
- CALU
- CARS1
- CASP10
- CAV1
- CCPG1
- CD38
- CD6
- CD63
- CDH15
- CDKN1A
- CDKN2A
- CDV3
- ADA2
- CFLAR
- CHPF
- CKAP2
- CKAP4
- CLCN1
- CLPTM1
- CLTA
- CNGB1
- COL1A1
- CPLX3
- CPNE7
- CRABP2
- CREB3L2
- CRELD2
- CRH
- CSF1
- CTTN
- CYB561
- DAGLA
- DDIT3
- DERL1
- DHRS3
- DLX2
- DNAJB5
- DNAJB9
- DNAJC1
- DNAJC4
- DNASE1L2
- DNM1
- DPEP1
- DST
- DUSP5
- E2F1
- EFEMP2
- EGFL7
- EGFL8
- EGR1
- EIF4G1
- EPN1
- ERO1B
- EVX1
- FAM114A1
- FAM13A
- EVA1B
- FAM182A
- FAM20B
- FER1L4
- FICD
- FKBP11
- FKBP2
- FNDC3A
- FNDC3B
- FOS
- FOSB
- FOXO3
- FTCD
- FURIN
- FUS
- FUT7
- G0S2
- GABARAPL3
- GADD45B
- GAS6
- GBA1
- GIT1
- GLT8D1
- GMPPB
- GNB3
- GOLGA2
- GP1BB
- GP9
- SLC52A2
- GRIN1
- GRINA
- GSN
- GSTP1
- H2AX
- HAGH
- HDLBP
- HERPUD1
- H2BC7
- HMGA1
- HP
- HR
- HS3ST1
- HSF4
- HSP90B1
- HSPA13
- HYI
- HYOU1
- ICAM1
- ICMT
- IDS
- IGF1
- IGHG1
- IGHV1-69
- IGKC
- IGKV1D-13
- IGLL3P
- IL6ST
- INPP5J
- INSR
- IQCC
- IRF4
- ITGA6
- ITGA8
- ITM2C
- IVD
- JUN
- KDELR2
- KDELR3
- KIAA0513
- ATOSB
- KLF6
- L3MBTL1
- LAMP2
- LDB3
- LDLR
- LGALS3
- LILRB3
- LIME1
- LMAN1L
- LMAN2
- LMF1
- LMNA
- LOC100130100
- LOC100287723
- LOC100290481
- LOC388152
- BORCS8-MEF2B
- LOC730101
- LOC91316
- DNAAF1
- LTB4R2
- MANF
- MAPRE3
- MAST1
- MAST2
- MCL1
- METTL1
- MGAT2
- MGST2
- MIIP
- MLEC
- MTA1
- MUC3B
- MZB1
- NANS
- NCOR2
- NEAT1
- NECAB3
- NENF
- NEU1
- NPC2
- NPEPL1
- NR2F6
- NR4A2
- NRP2
- NTN3
- NUCB2
- OS9
- P4HB
- PAM
- PARD3
- PARM1
- PDIA4
- PDIA5
- PDIA6
- PECAM1
- PER1
- PHGDH
- PINK1
- PKD1
- PLAAT3
- PLAUR
- PLD3
- PLEKHF1
- PLOD1
- PLOD3
- PNMA3
- PNPLA4
- PPCDC
- PQBP1
- PRDM1
- PRDM14
- PRDX4
- PRH2
- PRODH
- PRRC2A
- PRSS53
- PRX
- PSAP
- PSMB5
- PTDSS2
- PTGES
- PYCR1
- PYY
- QPCT
- QPRT
- RAB13
- RAB3A
- RAB40B
- RAI1
- RALY
- RANBP3
- RASA3
- RBM47
- RCE1
- REST
- RGS1
- RGS16
- RHOD
- RPN2
- RRBP1
- RTEL1
- SAR1B
- SCAMP5
- SCNN1A
- SDC1
- SEC14L1
- SEC61B
- SEL1L
- SELPLG
- SEMA4A
- SFTPC
- SHARPIN
- SIGMAR1
- SIK1
- SIL1
- SKAP2
- SLAMF7
- SLC16A3
- SLC17A9
- SLC1A4
- SLC1A5
- SLC22A14
- SLC22A17
- SLC22A7
- SLC39A14
- SLC3A2
- SLC6A13
- SORBS3
- SORT1
- SPAG4
- SPATS2
- SPCS3
- SRM
- SRPRA
- SRRM1
- SSR4
- SSTR3
- STOM
- SYNGR1
- TACO1
- TBCD
- TCF15
- TFAM
- TG
- TGOLN2
- TIMM17B
- TIMP1
- TIMP2
- TM9SF1
- TM9SF4
- TMBIM6
- TMED10
- TMEM184B
- TMEM208
- TMEM214
- TOM1L2
- TOMM40
- TPM4
- TPSD1
- TPST2
- TRAM2
- TRAPPC3
- TRIB1
- TRIM15
- TSC22D4
- TST
- TTC38
- TXNDC15
- TXNDC5
- UAP1
- UCP3
- UGGT1
- USF2
- VAC14
- VKORC1
- VWA1
- WDR62
- WFS1
- WIPI1
- WNT5B
- WSCD1
- XBP1
- YIPF2
- ZC3H12A
- ZCCHC24
- ZFPL1
- ZNF215
- ZNF358
